Organism: Homo sapiens
Source: Harmonizome dataset InterPro Predicted Protein Domain Annotations
Set type: protein domain
Association: protein-protein domain associations by sequence similarity to domain signatures
Measurement: association by computational motif search

Genes (11):
SLC26A1 SLC26A10P SLC26A11 SLC26A2 SLC26A3 SLC26A4 SLC26A5 SLC26A6 SLC26A7 SLC26A8 SLC26A9

Gene list: Sulphate anion transporter
Link: https://www.ebi.ac.uk/interpro/entry/IPR001902
